FAM217A (Homo sapiens): relations recorded in curated interaction databases

FAM217A interacts with CLNK (IntAct/BioGRID) [PMID 25814554]; TEX11 (IntAct/BioGRID) [PMID 32296183]; TP53 (BioGRID) [PMID 32807901].